resistance to chemicals: decreased (mechlorethamine)
Saccharomyces cerevisiae S288C, Saccharomyces Genome Database phenotype annotations

Parent terms: is a resistance to chemicals: decreased

Genes whose perturbation gives this phenotype (76):
- ARO2 (bifunctional chorismate synthase/riboflavin reductase): null, homozygous diploid, competitive growth, growth for 20 generations PMID:16121259
- BIM1 (microtubule-binding protein BIM1): null, homozygous diploid, competitive growth PMID:16738548
- BNI1 (formin BNI1): null, homozygous diploid, competitive growth PMID:16738548
- CHO1 (CDP-diacylglycerol-serine O-phosphatidyltransferase): reduction of function, systematic mutation set PMID:34663920
- CHS6 (Chs6p): null, homozygous diploid, competitive growth PMID:16738548
- CKB2 (casein kinase 2 regulatory subunit CKB2): null, homozygous diploid, competitive growth, growth for 5 generations PMID:16121259
- CLA4 (serine/threonine protein kinase CLA4): null, homozygous diploid, competitive growth, growth for 5 generations PMID:16121259
- CNL1 (Cnl1p): null, homozygous diploid, competitive growth PMID:16738548
- COG6 (Golgi transport complex subunit COG6): null, homozygous diploid, competitive growth, growth for 20 generations PMID:16121259
- COG7 (Golgi transport complex subunit COG7): null, homozygous diploid, competitive growth, growth for 20 generations PMID:16121259
- DDC1 (Ddc1p): null, homozygous diploid, competitive growth, growth for 20 generations PMID:16121259; null, homozygous diploid, competitive growth PMID:16738548
- DHH1 (DExD/H-box ATP-dependent RNA helicase DHH1): null, homozygous diploid, competitive growth, growth for 5 generations PMID:16121259; null, homozygous diploid, competitive growth PMID:16738548
- DUN1 (serine/threonine protein kinase DUN1): null, homozygous diploid, competitive growth PMID:16738548
- EAF7 (Eaf7p): null, homozygous diploid, competitive growth PMID:16738548
- FKH2 (forkhead family transcription factor FKH2): null, homozygous diploid, competitive growth, growth for 20 generations PMID:16121259
- FUI1 (uridine permease): null, homozygous diploid, competitive growth PMID:16738548
- HNM1 (Hnm1p): overexpression, classical genetics PMID:1878995
- HNT2 (bis(5'-adenosyl)-triphosphatase): null, homozygous diploid, competitive growth PMID:16738548
- HRQ1 (ATP-dependent 3'-5' DNA helicase): null, homozygous diploid, competitive growth, growth for 5 generations PMID:16121259
- IRS4 (Irs4p): null, homozygous diploid, competitive growth, growth for 20 generations PMID:16121259
- LTE1 (mitotic regulator LTE1): null, homozygous diploid, competitive growth, growth for 5 generations PMID:16121259
- MEC3 (Mec3p): null, homozygous diploid, competitive growth, growth for 20 generations PMID:16121259; null, homozygous diploid, competitive growth PMID:16738548
- MMS2 (E2 ubiquitin-conjugating protein MMS2): null, homozygous diploid, systematic mutation set PMID:24360837
- MMS4 (Mms4p): null, homozygous diploid, competitive growth, growth for 20 generations PMID:16121259; null, homozygous diploid, competitive growth, growth for 5 generations PMID:16121259; null, homozygous diploid, competitive growth PMID:16738548; 1 more
- MNN2 (alpha-1,2-mannosyltransferase MNN2): null, homozygous diploid, competitive growth PMID:16738548
- MSN4 (stress-responsive transcriptional activator MSN4): reduction of function, systematic mutation set PMID:34663920
- MUS81 (Mus81p): null, homozygous diploid, competitive growth, growth for 20 generations PMID:16121259; null, homozygous diploid, competitive growth, growth for 5 generations PMID:16121259; null, homozygous diploid, competitive growth PMID:16738548; 1 more
- NEW1 (New1p): reduction of function, systematic mutation set PMID:34663920
- NSG1 (Nsg1p): reduction of function, systematic mutation set PMID:34663920
- NVJ2 (Nvj2p): reduction of function, systematic mutation set PMID:34663920
- PEP12 (SNAP receptor PEP12): null, homozygous diploid, competitive growth PMID:16738548
- PIL1 (lipid-binding protein PIL1): reduction of function, systematic mutation set PMID:34663920
- POL32 (DNA polymerase delta subunit POL32): null, homozygous diploid, competitive growth, growth for 5 generations PMID:16121259; null, homozygous diploid, competitive growth PMID:16738548; null, homozygous diploid, systematic mutation set PMID:24360837
- PSO2 (DNA cross-link repair protein PSO2): unspecified, classical genetics PMID:7035927; null, homozygous diploid, competitive growth, growth for 20 generations PMID:16121259; null, homozygous diploid, competitive growth, growth for 5 generations PMID:16121259; 2 more
- PSY1 (Dubious open reading frame; unlikely to encode a functional protein, based on available experimental and comparative sequence data; not conserved in closely related Saccharomyces species; 69% of ORF overlaps the uncharacterized ORF YKL075C): null, homozygous diploid, competitive growth, growth for 20 generations PMID:16121259
- PUS1 (pseudouridine synthase PUS1): null, homozygous diploid, competitive growth PMID:16738548
- PXP2 (Pxp2p): null, homozygous diploid, competitive growth PMID:16738548
- RAD1 (ssDNA endodeoxyribonuclease RAD1): null, homozygous diploid, competitive growth, growth for 20 generations PMID:16121259; null, homozygous diploid, competitive growth, growth for 5 generations PMID:16121259; null, homozygous diploid, competitive growth PMID:16738548; 1 more
- RAD10 (DNA repair protein RAD10): null, homozygous diploid, competitive growth, growth for 20 generations PMID:16121259; null, homozygous diploid, competitive growth, growth for 5 generations PMID:16121259; null, homozygous diploid, competitive growth PMID:16738548; 1 more
- RAD14 (DNA repair protein RAD14): null, homozygous diploid, competitive growth, growth for 20 generations PMID:16121259; null, homozygous diploid, competitive growth, growth for 5 generations PMID:16121259; null, homozygous diploid, competitive growth PMID:16738548; 1 more
- RAD17 (Rad17p): null, homozygous diploid, competitive growth, growth for 20 generations PMID:16121259; null, homozygous diploid, competitive growth PMID:16738548
- RAD18 (E3 ubiquitin-protein ligase RAD18): null, homozygous diploid, competitive growth, growth for 5 generations PMID:16121259; null, homozygous diploid, competitive growth PMID:16738548; null, homozygous diploid, systematic mutation set PMID:24360837
- RAD2 (ssDNA endodeoxyribonuclease RAD2): null, homozygous diploid, competitive growth, growth for 20 generations PMID:16121259; null, homozygous diploid, competitive growth, growth for 5 generations PMID:16121259; null, homozygous diploid, competitive growth PMID:16738548; 1 more
- RAD23 (Rad23p): null, homozygous diploid, competitive growth, growth for 5 generations PMID:16121259; null, homozygous diploid, systematic mutation set PMID:24360837
- RAD24 (Rad24p): null, homozygous diploid, competitive growth, growth for 20 generations PMID:16121259; null, homozygous diploid, competitive growth PMID:16738548
- RAD4 (Rad4p): null, homozygous diploid, competitive growth, growth for 20 generations PMID:16121259; null, homozygous diploid, competitive growth, growth for 5 generations PMID:16121259; null, homozygous diploid, competitive growth PMID:16738548; 1 more
- RAD5 (DNA helicase RAD5): null, homozygous diploid, competitive growth, growth for 20 generations PMID:16121259; null, homozygous diploid, competitive growth, growth for 5 generations PMID:16121259; null, homozygous diploid, competitive growth PMID:16738548; 1 more
- RAD50 (MRX complex DNA-binding subunit): null, homozygous diploid, competitive growth, growth for 5 generations PMID:16121259; null, homozygous diploid, competitive growth PMID:16738548
- RAD51 (recombinase RAD51): null, homozygous diploid, competitive growth, growth for 5 generations PMID:16121259; null, homozygous diploid, competitive growth PMID:16738548
- RAD52 (recombinase RAD52): null, homozygous diploid, competitive growth, growth for 5 generations PMID:16121259
- RAD54 (DNA-dependent ATPase RAD54): null, homozygous diploid, competitive growth, growth for 5 generations PMID:16121259; null, homozygous diploid, systematic mutation set PMID:24360837
- RAD55 (putative DNA-dependent ATPase RAD55): null, homozygous diploid, competitive growth, growth for 20 generations PMID:16121259; null, homozygous diploid, competitive growth, growth for 5 generations PMID:16121259; null, homozygous diploid, systematic mutation set PMID:24360837
- RAD57 (putative DNA-dependent ATPase RAD57): null, homozygous diploid, competitive growth, growth for 5 generations PMID:16121259; null, homozygous diploid, competitive growth PMID:16738548; null, homozygous diploid, systematic mutation set PMID:24360837
- RAD9 (chromatin-binding protein RAD9): null, homozygous diploid, competitive growth, growth for 20 generations PMID:16121259; null, homozygous diploid, competitive growth PMID:16738548
- REV1 (deoxycytidyl transferase): null, homozygous diploid, competitive growth, growth for 20 generations PMID:16121259; null, homozygous diploid, competitive growth, growth for 5 generations PMID:16121259; null, homozygous diploid, competitive growth PMID:16738548
- REV3 (DNA-directed DNA polymerase): unspecified, classical genetics PMID:7035927; null, homozygous diploid, competitive growth, growth for 20 generations PMID:16121259; null, homozygous diploid, competitive growth, growth for 5 generations PMID:16121259; 2 more
- REV7 (Rev7p): null, homozygous diploid, competitive growth PMID:16738548; null, homozygous diploid, systematic mutation set PMID:24360837
- RPA49 (DNA-directed RNA polymerase I subunit RPA49): reduction of function, systematic mutation set PMID:34663920
- RPL20A (60S ribosomal protein eL20 RPL20A): null, homozygous diploid, competitive growth PMID:16738548
- RRD1 (peptidylprolyl isomerase RRD1): null, homozygous diploid, competitive growth, growth for 20 generations PMID:16121259
- RTC2 (cationic amino acid transporter): null, homozygous diploid, competitive growth PMID:16738548
- RTT101 (cullin RTT101): null, homozygous diploid, competitive growth, growth for 5 generations PMID:16121259
- RVS161 (amphiphysin-like protein RVS161): null, homozygous diploid, competitive growth, growth for 5 generations PMID:16121259
- SGS1 (ATP-dependent DNA helicase SGS1): null, homozygous diploid, systematic mutation set PMID:24360837
- SIC1 (cyclin-dependent protein serine/threonine kinase inhibiting protein SIC1): reduction of function, systematic mutation set PMID:34663920
- SNF2 (SWI/SNF catalytic subunit SNF2): null, homozygous diploid, competitive growth PMID:16738548
- SRS2 (DNA helicase SRS2): null, homozygous diploid, competitive growth, growth for 5 generations PMID:16121259; null, homozygous diploid, competitive growth PMID:16738548; null, homozygous diploid, systematic mutation set PMID:24360837
- SWC5 (Swc5p): null, homozygous diploid, competitive growth, growth for 5 generations PMID:16121259
- SWI3 (Swi3p): reduction of function, systematic mutation set PMID:34663920
- TDA5 (Tda5p): null, homozygous diploid, competitive growth, growth for 5 generations PMID:16121259
- TRP1 (phosphoribosylanthranilate isomerase TRP1): null, homozygous diploid, competitive growth, growth for 20 generations PMID:16121259
- VPS52 (Vps52p): null, homozygous diploid, competitive growth, growth for 20 generations PMID:16121259
- VPS74 (Vps74p): reduction of function, systematic mutation set PMID:34663920
- WSS1 (metalloendopeptidase WSS1): null, homozygous diploid, competitive growth PMID:16738548
- YBR099C: null, homozygous diploid, competitive growth, growth for 20 generations PMID:16121259; null, homozygous diploid, competitive growth, growth for 5 generations PMID:16121259; null, homozygous diploid, competitive growth PMID:16738548; 1 more
- YDR149C: null, homozygous diploid, competitive growth PMID:16738548
